Relations of Homo sapiens CENPBD2P in curated interaction databases, through Pathway Commons

CENPBD2P interacts with DDX39A (BioGRID) [PMID 32393512]; ZDHHC17 (BioGRID) [PMID 24705354].